# NDC80

Organism: Homo sapiens
Source: Harmonizome dataset Pathway Commons Protein-Protein Interactions
Set type: interacting protein
Association: protein-protein associations from low-throughput or high-throughput protein-protein interaction data
Measurement: association by data aggregation

NDC80 kinetochore complex component. This gene encodes a component of the NDC80 kinetochore complex. The encoded protein consists of an N-terminal microtubule binding domain and a C-terminal coiled-coiled domain that interacts with other components of the complex. This protein functions to organize and stabilize microtubule-kinetochore interactions and is required for proper chromosome segregation. [provided by RefSeq, Oct 2011] (NCBI Entrez Gene Database, 10403)

Genes (786):
ABCF1, ABCF3, ACIN1, ACTB, ACTL6A, ACTR1A, ACTR2, ADNP, AFG2A, AFG2B, AHNAK, AKAP8, AKAP8L, AMOTL2, ANAPC1, ANAPC10, ANAPC13, ANAPC16, ANAPC2, ANAPC4, ANAPC5, ANAPC7, ANLN, ANXA11, ANXA7,
AP1B1, AP3B1, APBB1IP, API5, APOA1, AQR, ARAP1, ARCN1, ARF4, ARF5, ARFGEF2, ARFIP1, ARGLU1, ARHGEF1, ARHGEF2, ARID1A, ASAH1, ATM, ATR, ATRX, AURKA, AURKB, BABAM1, BAZ1A, BCAS2,
BCL7C, BCLAF1, BEGAIN, BICD2, BID, BLM, BLOC1S6, BRD2, BRD4, BRD7, BRD8, BRIX1, BTAF1, BUB1, BUB1B, BUB3, BZW1, BZW2, CALCOCO1, CALU, CAND1, CAPG, CAPZA1, CARD10, CBX3,
CCN1, CCNB1, CCNB2, CCNT1, CCT2, CCT3, CCT4, CCT5, CCT6A, CCT7, CCT8, CDC16, CDC20, CDC23, CDC26, CDC27, CDC5L, CDC73, CDK1, CDK12, CDK3, CDK9, CDKN2AIP, CENPB, CENPE,
CENPH, CETN3, CHD1L, CHD3, CHD4, CHD7, CHD8, CHEK1, CHERP, CKAP5, CLASP1, CLINT1, CLIP1, CLP1, CNBP, CNOT1, CNOT10, CNOT12, CNOT3, COPA, COPB1, COPB2, COPG1, COPG2, COPS3,
COPS5, COPS6, CPNE3, CPSF1, CPSF2, CPSF3, CPSF4, CPSF7, CSE1L, CSK, CSTF3, CTNNA1, CTNND1, CTTN, CUL1, CWC15, DCTN1, DCTN2, DDB1, DDX1, DDX17, DDX19A, DDX19B, DDX21, DDX23,
DDX39A, DDX39B, DDX3X, DDX41, DDX42, DDX46, DDX47, DDX5, DDX6, DEPDC7, DHX15, DHX8, DHX9, DIAPH1, DIAPH3, DIDO1, DMAP1, DNAJA1, DNAJC13, DNM1L, DNM2, DOCK1, DOCK2, DOCK5, DOCK8,
DPF2, DRG1, DSN1, DSP, DTYMK, DYNC1H1, DYNC1LI1, DYNC1LI2, E2F1, EBNA1BP2, ECT2, EDC4, EDEM3, EEF1A1, EEFSEC, EFTUD2, EHD1, EHD4, EHMT1, EIF2B4, EIF2D, EIF2S1, EIF2S2, EIF2S3, EIF3B,
EIF3E, EIF3G, EIF3H, EIF3I, EIF3L, EIF4A1, EIF4A2, EIF4A3, EIF4G2, EIF5B, ELAVL1, ELF2, ELP1, ENAH, EPB41L3, EPPK1, EPS15, EPS15L1, EPS8L2, ERAL1, ERCC1, ERCC6L, ESPL1, ETF1, ETV6,
EWSR1, EXOC1, EXOC2, EXOC3, EXOC4, EXOC5, EXOC7, EXOSC10, EXOSC6, FAF1, FANCD2, FANCI, FASN, FEN1, FERMT1, FGA, FGB, FHOD1, FIP1L1, FUBP1, FUS, FYTTD1, G3BP2, GANAB, GAPDH,
GATAD2A, GATAD2B, GCN1, GEMIN4, GEMIN6, GMPS, GNA14, GNAS, GNB3, GOLGB1, GPS2, GSDME, GSPT1, GTF2I, GTF3C1, GTF3C2, GTF3C3, GTF3C4, GTF3C5, GTPBP1, GTPBP4, GULP1, HAUS7, HBS1L, HDAC1,
HDAC2, HDLBP, HELLS, HIC2, HIP1R, HIRA, HLTF, HMMR, HNF4A, HNRNPA0, HNRNPA1, HNRNPA2B1, HNRNPA3, HNRNPAB, HNRNPC, HNRNPD, HNRNPF, HNRNPH1, HNRNPK, HNRNPM, HNRNPR, HNRNPU, HP, HSF1, HSF2,
HSP90AA1, HSP90AB1, HSP90B1, HSPA12A, HSPA5, HSPA6, HSPA8, HSPB1, HSPD1, HTATSF1, HUWE1, IK, ILF2, ILF3, ILK, INPP1, INTS1, INTS12, INTS13, INTS3, INTS6, INTS8, IPO5, IPO7, IPO9,
IQGAP1, IQGAP3, ITPK1, KANSL1, KDM1A, KHDRBS1, KIF11, KIF21A, KIF27, KIF2C, KIF4A, KIFBP, KIFC1, KIFC3, KLHL12, KMT2D, KNL1, KPNA1, KPNA2, KPNB1, KTI12, LAS1L, LDLRAP1, LENG9, LIMS1,
LMNA, LMNB1, LMO7, LRRC1, LRRC40, LRRC47, LRWD1, LUC7L2, MACF1, MAD1L1, MAD2L1, MAGED2, MAGEE2, MAP2K2, MAP2K3, MAP2K4, MAP2K7, MAP7, MARK2, MATR3, MBD3, MDN1, MED12, MED12L, MED16,
MED4, MELK, METTL13, MIS12, MLH1, MLKL, MORF4L1, MORF4L2, MPP2, MRE11, MSH2, MSH6, MTA2, MTA3, MTREX, MVP, MYBBP1A, MYH9, MYO15B, MYPN, NACC1, NAT10, NBN, NCAPD2, NCAPG,
NCAPH, NCOR1, NCOR2, NDE1, NEK1, NEK2, NELFB, NELFCD, NF1, NFIC, NFKB2, NIBAN2, NIPBL, NOLC1, NONO, NPM1, NPR1, NR2C2, NR2F2, NR2F6, NRG1, NSF, NSL1, NSUN5, NUCLEOLIN,
NUDC, NUDT21, NUF2, NUP107, NUP153, NUP155, NUP37, NUP93, ODF2L, OGT, OLA1, ORC2, ORC3, OXSR1, PABPC1, PABPN1, PAK1, PAK4, PARP1, PARP4, PARVA, PARVB, PAXIP1, PBRM1, PCBP1,
PCBP2, PCF11, PCM1, PCNT, PDCD6IP, PDE4D, PDLIM7, PELO, PELP1, PFDN1, PFKM, PFKP, PHGDH, PHKA2, PIBF1, PICALM, PIGR, PIK3R4, PKN2, PKP3, PLEC, PLK1, PLRG1, PMF1, PNN,
POGZ, POLD1, POLE, POLR1C, POLR2A, POLR2E, POLR3D, POLR3E, PPFIA1, PPM1D, PPP1CA, PPP2R1A, PPP2R1B, PRCC, PRKAG1, PRKCSH, PRKDC, PRP4K, PRPF19, PRPF3, PRPF40A, PRPF6, PRPF8, PSMC1, PSMC2,
PSMC3, PSMC4, PSMC5, PSMC6, PSMD1, PSMD11, PSMD12, PSMD13, PSMD2, PSMD3, PSTPIP2, PTBP1, PTBP2, PTBP3, PUF60, PUM1, PUM2, PURA, PWP1, RACGAP1, RAD18, RAD21, RAD50, RAE1, RALY,
RANBP2, RANGAP1, RAVER1, RB1, RBBP4, RBBP5, RBBP7, RBM10, RBM14, RBM15, RBM17, RBM39, RBM4, RBM45, RBM7, RBMX, RCN1, RCOR1, RFC2, RFC3, RFC4, RFC5, RFX1, RFX5, RIF1,
RING1, RIOK1, RNF130, RNF17, RNF2, RNF32-DT, ROCK2, RPL12, RPL13, RPL19, RPL22, RPL23A, RPL24, RPL3, RPL31, RPL36, RPL4, RPL7A, RPL8, RPLP0, RPS13, RPS14, RPS18, RPS19, RPS25,
RPS3, RPS6KA4, RPS6KB2, RRBP1, RTCB, RUVBL1, RUVBL2, RXRB, SART1, SCAF8, SCRIB, SCYL2, SEC23A, SEC23B, SEC24C, SEC31B, SEH1L, SENP3, SEPTIN7, SEPTIN9, SERPINA1, SETX, SF3A1, SF3A2, SF3A3,
SF3B1, SF3B2, SF3B3, SF3B4, SFI1, SFPQ, SGF29, SHC1, SHOC2, SHROOM3, SIN3A, SKA1, SMARCA2, SMARCA5, SMARCAD1, SMARCB1, SMARCC1, SMARCC2, SMARCD1, SMARCE1, SMC1A, SMC2, SMC3, SMC4, SMCHD1,
SMN2, SNAP29, SNAPC4, SNAPIN, SND1, SNRNP200, SNRNP40, SNRNP70, SNRPA, SNRPA1, SNRPB2, SNRPD1, SNRPD3, SNRPE, SNUPN, SNW1, SNX12, SNX2, SPC24, SPC25, SPEN, SPTAN1, SPTBN1, SQSTM1, SREK1,
SRP19, SRP54, SRP68, SRP72, SRRM1, SRRM2, SRSF1, SRSF11, SRSF2, SRSF3, SRSF4, SRSF5, SRSF6, SRSF7, SSUH2, STAB1, STAG1, STAG2, STAT3, STK24, SUGT1, SUMO1, SUMO2, SUPT16H, SUPV3L1,
SYMPK, SYNCRIP, TACC3, TAF1, TAF12, TAF15, TAF5L, TAF9, TANC2, TAOK1, TARDBP, TBL1XR1, TCP1, TF, THAP1, THAP11, THOC1, THOC2, THRAP3, TIAL1, TLN1, TLN2, TMOD3, TMPO, TNFAIP2,
TNPO1, TOM1L1, TOX4, TPM2, TPR, TPX2, TRAP1, TRIM21, TRIM28, TRIM29, TRIM5, TRIP12, TRIP13, TRMT1L, TRRAP, TRUB1, TSG101, TTBK2, TTK, TUBA1C, TUBA3E, TUBA4A, TUBB, TUBB1, TUBB3,
TUBB4B, TUBG1, TUBGCP2, TUBGCP3, TUBGCP4, TUFM, TWF1, U2AF1, U2AF2, U2SURP, UBA5, UBC, UBE2M, UBE2N, UBE2Q1, UBE2S, UBL4A, UBN1, UBR5, UCHL5, UMPS, UNC45A, UPF1, UPF2, USHBP1,
USO1, USP10, USP24, USP39, USP48, VASP, VIM, VPS33A, VPS33B, VPS36, VPS51, VRK1, WAPL, WASHC3, WDR18, WDR33, WDR5, WIZ, WRNIP1, XPNPEP3, XPO5, XPO6, XRCC6, XRN2, YBX3,
YEATS4, YLPM1, YTHDC2, YWHAE, YY1, ZBTB7C, ZC3HC1, ZNF326, ZNF638, ZW10, ZWINT

Link: http://www.ncbi.nlm.nih.gov/gene/10403
